# DOHH2

Organism: Homo sapiens
Source: Enrichr library ARCHS4 Cell-lines
Set type: genes most highly and specifically expressed in a cell line or tissue across uniformly processed public RNA-seq samples
Resource: http://amp.pharm.mssm.edu/archs4

Genes (2395):
ASLP1, CCR7, BNIP3P24, MYOZ2, CAMP, INCA1, SLC15A3, FAM149A, PSTPIP1, WNT10A, SOCS1, SEMA4D, DDI1, RAPGEF1, ARHGAP30, ZNF671, GPA33, PREX1, CHODL, TNNT3, ZNF492, ADGRF3, NDUFA7, CBX3P4, RAB1C,
ALKAL2, MAPRE1P1, HLA-DRB8, POLM, FGD3, EEF1DP7, MYL1, MARK2P4, SPACA5, AK3P3, ZNF865, GAPDHP14, CCDC88C, HLA-DOB, SHISA7, HINT1P2, KRT18P63, SETP9, GABRB2, MROH5, BTBD10P1, RAC2, WDR62, RPL18P10, TP73,
WASF4P, FCRL5, HMGN2P20, GRM2, NFATC2, SLC6A16, IKZF1, CDH23, CCDC188, MYADML2, TNFRSF13C, CCDC42, HLA-DRB3, GRK2, IGHV3-79, UPK3B, MTCYBP14, ZAR1L, STAG3L3, BNIP3P15, RPS6P8, TERB2, P2RX1, CYFIP2, VAMP2,
SLC2A5, RAB4B, CXCR5, OVOL3, ZNF587P1, MYRFL, NCF1C, KLHDC7B, TBCAP2, CFL1P4, SPACA4, PTMAP2, KCNA6, ABLIM2, UBA7, NPW, ELOCP28, CCDC182, APOBEC2, NSUN7, POLR2J4, OMG, TRIM60P18, HIC1, PPAN-P2RY11,
MPEG1, TECRP2, KBTBD11, SIT1, CASP2, PYHIN1, MRPL40P1, SH2D3C, PMS2P11, CD40, PRR13P2, RPSAP31, STAG3L2, BTK, SCIMP, ZNF395, HEATR4, RPS15AP25, SCRT1, ICAM3, MT-ND6, KLF13, FSCN1P1, ASPDH, FAM177B,
CCDC78, POU2F2, RASGRP3, WDR82P2, RPS23P10, ACTG1P12, MEF2D, OR2L6P, NUB1, HHIPL1, RTP4, BCL7A, IL9R, RPL17P51, KANK2, MKNK2, LAIR1, DMC1, PTPRO, BNIP3P11, SP140, MYH7, GIMAP8, RNF135, POMC,
TFEC, DND1, CCR6, GPR18, POLHP1, USP42, LY96, PDZD2, BGN, HIGD1AP18, TROAP, PTPN5, ARHGEF1, EPM2A, CHTF18, RPRML, MIDEAS, TECPR1, MZB1, FXN, KCNJ1, GP1BA, VILL, OOEP, PEBP1P2,
ATP5MC2P3, TUBA3D, NPIPB5, RPSAP25, HNRNPH1P3, DHX58, JAKMIP2, TBXT, FCN1, PLD4, ACTN4P2, ZC2HC1B, HLA-E, RNF151, UNC93B6, CIBAR2, TMEM100, XAF1, SLC9A3, FNDC8, DEPDC5, KCNQ5, NKX6-3, CD37, TRAC,
LILRA4, ARID3A, RNASE8, ALOX12, MFNG, RPS7P6, SAMD10, CD200R1, KNOP1P4, CTBP2P7, CRLF2, SPATA3, GIMAP5, CBFA2T3, UPF3A, ACY3, WDFY4, USP9Y, GTSF1L, DENND6B, PGGHG, SLC25A5P5, DNAJC19P9, IFNAR2, RGS19,
CYCSP34, SNAP23P1, GAPDHP63, SYK, GPR75, TEX35, ZMAT1, SLC2A6, GMFG, PPP1R35, FAM9A, GNG2, MYH1, MZT2B, RSPH6A, TMIE, LTO1P1, ASB2, HMGA1P8, SEC63P1, CHCHD3P3, ECM2, CHCHD3P1, BORCS8-MEF2B, OSBPL10,
CASQ1, COX5BP6, TNFRSF14, TMEM198B, GNG13, IGLV1-51, WIPF1, ZFP36, RAB33A, PCNPP5, CD320, FNDC9, PIANP, RPEP4, FTH1P5, ISCA1P4, TMBIM7P, TYROBP, NIPSNAP3B, XRCC3, RPL18P13, MZT2A, NEIL1, COX7BP1, PABPC1P7,
SPI1, LILRB4, CIITA, ARID1A, ZNF93, RPL29P24, CD200, HACD4, TREX1, SMARCE1P3, MANSC4, PROX2, SLC44A2, UBBP1, CYP2T3P, ATP2A1, GPX7, SLC25A47P1, PRSS46P, VN1R9P, PCDHGC3, ST14, BEND3, CACNG5, CXXC1,
TMEM156, DAPP1, IGLV1-50, PDE6G, SAPCD1, CPXM2, LRRC4, BNIP3P22, GLI1, TAAR8, MS4A4A, ANKRD34C, EEF1A1P17, NCF1B, AVPR2, MGAT3, RPS15AP6, CCDC88A, NRXN2, BTG2, MRPS18AP1, RPUSD1, RPL7P11, LRRC34, ST6GAL1,
SAMD9L, PES1P2, CELF2, GRAMD1A, SLC23A3, REC8, UBE2CP2, TSSK4, IFIT1P1, CCL4, TAGAP, CYCSP52, IPCEF1, MTCO3P9, ATP5PBP7, ACE, ACSL5, GAPDHP42, DPP10, TMEM190, RASL10A, ITPRIPL1, CLEC4C, GNAL, PPIAP20,
FAM156B, DDX39A, OSTCP8, VOPP1, PDE6B, PINLYP, SPDYE2B, PABPC1P10, MT1G, ADAT3, MROH9, CRYBB1, BBOX1, CRHBP, BDH1, CTBP2P6, KBTBD12, COLQ, TLDC2, KLRG1, DNMBP, PARD6A, RTP5, ZNF628, BTNL9,
HMGB3P24, TSHR, PCDHGA6, SMIM35, TRGV3, SAMSN1, NTF3, NAPSA, MAP4K1, GIMAP6, GAPDHS, TRIM56, SLC24A5, CSF1R, TRBJ2-2P, ADAMTSL2, PTPN6, CD38, HNRNPA3P16, TNFRSF17, GPS2P2, FAM78A, DAZAP2P1, EEF1A1P27, MYOM2,
SHISA8, PLAAT4, BMP3, CCDC85B, PRKCB, RPL32P1, HMGB1P12, ADAM19, MTCO1P31, FAABTP, FDPSP7, RPH3A, CRIP3, ZNF439, OR7E38P, N4BP2L1, MSS51, IGHV3-29, HMGN2P34, RPL36AP6, CD53, DMRT1, MLC1, TUBB3, C10orf143,
SRSF10P1, ARHGAP45, SPDYE15, HMGN2P40, SULT1A1, ZBTB32, CEL, GSTK1, MTND5P10, ANP32BP1, SLC6A18, CD27, DOT1L, CXCR4, NFATC2IP, NIBAN3, RHOH, NAPSB, MAJIN, NRROS, PAX5, SPDYE21, ELMO1, TMEM86B, CABP5,
OR2L2, FRMPD3, ITGB7, DND1P1, GPR146, CCT4P2, BHLHA15, FABP6, PDE1B, SAMD13, MSGN1, JAML, CXCR2, IL2RG, KLK14, ATG9B, RPL12P21, PTPRC, LARP4P, GLYCTK, C1QTNF4, TOMM20P2, TMEM131L, PNMA8B, SPDYE19P,
CTAGE1, PROS2P, GTF2IRD2B, ZMYND12, MEGF11, CCRL2, LIMK1, TMEM252, CD1D, IFITM1, RASSF6, RBFA, TUBA8, RPS23P6, ATP2A3, HAGHL, RPA4, NLRC3, GPR65, RPS3AP3, GGACT, ATP6V0CP1, EIF1AY, SFMBT2, RPL21P7,
HSPA8P14, RPSAP36, GLRA2, MYH2, TLK1P1, EIF3EP1, NPFF, C1QBPP2, FCRL4, ST8SIA4, FOLR2, LSM3P2, MROH8, PYCARD, SP110, BLNK, BCAS2P1, CAMKV, CSRP3, LY75, GBGT1, FMO7P, DENND2D, ZNF296, RBM38,
RPS26P49, HLA-DOA, SH2D4B, PA2G4P1, HCG9P5, FCRL2, TNN, HNRNPA3P2, DENND3, DFFBP1, STMN2, CALML6, HSD17B14, GLYATL1P1, E2F5, ARL11, PHF11, ABHD17AP4, SPNS3, BNIP3P18, DBH, UPK3BP1, RPLP0P1, FADS3, RGS18,
AEBP1, SOX18, CSF2RB, FES, N4BP3, CPLX4, CICP14, KCNJ9, TRGV5P, DGKD, SLAIN1, CD72, PILRB, ACTR3BP4, TUBB4A, CDK10, RABEP2, NPIPB4, DOK3, PGK1P2, TEX22, SLC25A5P8, PLXNC1, GMIP, ARHGAP15,
RPL13, LORICRIN, CMTM7, PCDHGC5, PSME1, KLHDC1, CIAO2AP2, F13A1, PPIEL, RCBTB2, GAPDHP29, SLC68A1, PTPRE, FCRLB, ACRBP, CICP20, IGHV3-15, HNRNPCP7, NMD3P1, TRAF3IP3, TP53AIP1, EEF1B2P7, CCDC112, TNNI2, RGS17P1,
KLHDC4, RNASEK, GPR33, DOCK8, CLASRP, JTBP1, HSBP1L1, KIF4CP, CCT4P1, ARHGEF6, MSH5-SAPCD1, GOLGA2P8, SLFN11, TFAP4, S1PR1, FCF1P7, DUX4L50, SLAMF1, UBE2L5, SLC7A7, RPS26P45, NPM1P43, OR11I1P, NFATC1, SLC5A10,
MBD3, UTY, WFIKKN1, TSPAN32, ZBED3, YWHABP1, POM121B, IKBKE, MRPL35P3, IL2RA, KIF28P, UBA52, MYO1G, ZNF581, CBX3P2, CCDC17, NCAPGP1, SYCE1L, HDAC9, HMGB3P31, RPS15, DUSP8P5, PRKCD, ACTG2, AGER,
GJA4, GSPT2, CD19, CCR9, TMEM243, FOXN4, ARHGAP25, INKA1, RPS15AP9, TESPA1, IGHA2, CD1A, GAPDHP51, IMMTP1, PRR25, RINL, STAG3L1, EMBP1, ARGLU1, OXA1L, ZNF257, FAR2P2, FCRL3, SPDYE22P, CAPN15,
MFAP1P1, RNPS1, GRAPL, DNAI7, PVRIG, SIGLEC22P, KATNAL2, LHFPL6, CD52, PPFIBP2, ACTG1P22, CCER2, ACSS1, SMKR1, IGHG2, ELK2BP, SDHDP2, ENTPD1, PDIA3P1, NANOGNB, SIGLEC14, RSPO2, RPL23AP90, SIRPB1, FBXO39,
IL10RA, DRD4, DAZAP1, SLC34A3, GLYATL2, HNRNPA3P15, EEF1B2P2, RPL21P106, CRB2, COX5BP1, UBE2G1, COL1A2, RPS4XP10, DLGAP3, ST3GAL6, RNF44, SETBP1, TBC1D3E, SCX, PFN1P11, OR52P1, R3HDM2P2, PARP10, HRH3, INPP5D,
CBX3P5, ZNF738, POLR2J2, KDM5D, RAMP2, RPL17P3, TAF9P3, ERMN, DHX15, DEF6, HNRNPA1P31, CD22, LRRC25, CCDC154, SPAG6, KCNN1, GPSM3, KLF2P2, ARMC12, SLC25A6, CFAP61, RYKP1, PATL2, RANP8, CD33,
LPXN, IRF1, PRR13P4, AFF3, ADPRH, OTOF, GOLGA2P1, RPS15AP10, TLR9, TAP1, FMNL1, CACNB1, PHB1P19, NT5M, TARDBPP1, RPSAP51, SPN, PLEKHG1, ATP6V1E1P1, TTLL8, FTLP17, MS4A14, TRIM74, UPF3AP3, VASH2,
SPARCL1, WDR86, ADM2, DPP3P1, ARHGAP4, CEMP1, GTF2IRD2, GNAI2P1, MOB3A, ATP6V1G1P4, ARL14EPL, CAMK1D, NINJ2, CBY3, MYH6, IGLV1-36, VAMP1, CNN3P1, TLR10, GTF3A, TTLL2, ZNF467, ABHD17AP5, HAUS5, DDX11L2,
UNC93B1, TUBB4BP2, CD79A, PLCB2, ST6GALNAC4P1, EIF3LP3, PRSS30P, DHRS9, ERP27, BRAT1, ADAP2, UMODL1, RPSAP11, TMEM106A, IRF5, FCGR2C, PDE4DIPP1, BNIP3P4, SUCLA2P3, VPREB3, GAPDHP44, TUBB8P9, FAM86MP, IGLV5-52, UBBP3,
MTCYBP3, TCF4, ZNF775, BTG1, NUPR2, APOD, RPLP0P11, PRAMENP, COX6CP14, ALDH16A1, PTPN7, PAWRP1, KLHL14, SUGP2, VN1R2, ME2P1, CDRT15, NAT16, KBTBD8, DTX1, MYO7B, RAD23BP2, LAMP5, KRT8P28, PTGIR,
TMCO5B, TRGV4, SLC16A6P1, MTND2P40, TMPRSS11B, LTB4R, SYTL1, DDX3Y, ANKRD44, WNT1, HTR1DP1, RPS23P7, CHCHD10, NANOGNBP2, PIK3AP1, SLC13A1, RPS26P6, FBXO43, IL12RB1, MT-ND1, GATM, MS4A6A, GOLGA2P4, CCDC74B, PGLYRP1,
TAS2R43, ANKLE1, SRM, LY6G5B, PGAM1P2, RPL7P18, MYBPC2, MT-ATP8, ITGAM, DDX11, SERPINB9, P2RY10, CICP12, RARRES2P2, UBTF, SHISAL2A, FCGBP, SIDT1, MYBPH, POLR2J3, BOLA2P2, ARRB2, KLRC4, SMTNL1, OPRL1,
RERE, TBCAP1, PIK3R5, OR7E37P, GPER1, NPBWR2, NUGGC, LCN6, SIGLEC10, AK4P3, OR6L1P, SLC2A11, GALNT8, CD48, CORT, TCF3, GTF2IP23, MYBPC3, UCP3, FAM43A, ATP5MFP1, CCL3, PTK2B, MRPL42P4, LILRA1,
SLC15A2, SIRPB2, KLHL40, NMNAT1P1, DNAJC19P6, ZNF849P, RPL35, ZNF575, ADGRD2, C3P1, VN1R42P, FMO3, RARRES2, KHDRBS2, TSPAN16, FOXO1, GTF2IP13, TXLNB, BNIP3P41, CYCSP11, YPEL5P2, LRRC32, CD3E, OXER1, CERKL,
ZACN, FLT3LG, ETV6, SPDYE1, CYBB, FCRLA, COXFA4L2, TFDP1, IGHG4, CDC42P3, RGCC, GPBAR1, PFAS, IL24, SDC4P, TP63, AHCYP8, ZNF580, RPL38, CD70, VCX3A, PTPN2P2, GFI1, CHST12, CTSS,
REM1, IGHGP, CTNNA1P1, EIF3F, PNOC, EDEM1, CNN2P9, BLACE, CPLX1, PACSIN1, BCL2, RPL7AP3, CYCSP51, KCNA3, SNRPCP19, LDHC, RPL7P5, GET1P1, GPR31, CEP41, HEXD, REPIN1, INA, KRT8P41, PSMB9,
PIK3CD, PIDD1, IRF7, SRP9P1, AUTS2, ASS1P1, IGHA1, CDCA7, PTCRA, PRM3, EIF4A1P11, ACTG1P21, CS, SMIM26, ELL2P1, HNRNPA1P5, KLHL6, FAM78B, CARD11, PRDX2P1, MARK2P8, C1GALT1P3, RPL23AP62, SATL1, NIP7P2,
SNRPFP2, GIGYF1, DTX2P1, FGD2, RPL35P6, KCNN3, PCED1B, HLA-DPA2, RPL30P14, PXK, TRABD2A, BCL7B, ANKRD20A18P, RAP1BP1, TSPOAP1, SUB1P4, NFKBID, ATF5, MARCHF9, NIFKP6, SCML4, SUSD3, ZKSCAN7, TMPRSS9, KLF2,
POU5F1P4, MYL3, PRKCG, BRD4, MCTP2, ADAM28, CASP1, MUSTN1, MUC12, BLOC1S2P1, SLC68A2P, MTND2P30, RGS1, PLEKHA2, SMAD1, RPL19P14, NXPH4, ZNF736P9Y, TRPC6, RASGEF1B, COMTD1, CACNA1S, NSRP1P1, BNIP3P17, SCNN1D,
NSUN5P2, CCDC73, S100Z, TEX21P, RAB5CP1, DEF8, TNFRSF18, APOL3, DISP3, XKR7, HLA-DPB1, MS4A7, ERLEC1P1, RPS19P1, VCAM1, UBAP1L, STPG3, SLC25A1P5, SMDT1, PRDM15, PILRA, NPM1P11, PELI1, IL23A, CLLU1-AS1,
DNASE1L3, CNTRL, UTS2R, ZC3H4, DMRTC1, OR52N4, CNR1, SEPTIN6, SSX5, TRAF1, CYP4A22, TAF13P2, RPS27P16, TREML2, VNN2, CD84, SARDH, RLIMP1, CLK3P2, ZNF506, LYL1, NXF5, CADPS, FOXS1, AURKB,
AMH, MTCO3P44, CPNE5, RPSAP70, IGBP1P4, ABI3, LGMNP1, HNRNPA1P70, TSPAN33, SIGLEC29P, POU5F1P3, PSMD8P1, UBE2L4, DENND1C, CD247, RPL24P4, BIN2, TBL1Y, PAX2, ALOX5AP, TBC1D26, CASP5, PM20D1, DTX4, DPP7,
HIGD2A, PTPRCAP, AGRP, AKNA, KCNH8, SNAI3, CD180, SLC9A3P3, CSTL1, IL7R, HSPA8P3, PCDHGA12, ATP13A1, POLR2KP1, POTEKP, SERTAD4BP, SLAMF9, DOCK6, KRTAP4-16, EEF1GP7, CD74, IL16, CARD16, POM121, CKM,
RTP3, RPL12P47, MME, SLC10A2, GLYAT, ANKMY1, RAB39A, DOCK2, GNG7, ATP6V0E1P2, CYRIA, HLA-DRB1, IFFO1, MRPL4, FLI1, FOSL1P1, ICOSLG, GLCCI1, HLA-DMB, STMN1P1, B3GNT7, IKZF2, NPIPB3, KRTAP10-6, STX8P1,
KCNAB3, LRRC14B, TSPY5P, IRAG2, CCR1, UPK3BL1, RPS26P47, GAPDHP76, CORO1A, CCR12P, ZFP92, ALOX5, TRIM43, DRC10, ATXN7L1, ANKRD13A, SAP25, PRKY, GGA1, KCNK10, TRGV5, EEF1A1P15, ACKR4, ZNF826P, STAP1,
HSP90AB6P, MRPL37P1, GPR174, HLX, TSTD1, SLC46A2, MS4A1, HIGD1AP9, LAGE3P1, FRG1KP, BACH2, LPAR5, PFN1P10, FOXO6, CARMIL2, SIGLEC5, COQ4, VWCE, UTS2, RUFY4, RPL21P119, MYBPC1, FTOP1, CCL5, SNRPGP12,
TUBB4BP7, GRK5, SBF1P1, GRAMD4P8, IGHV4-59, SIGLEC17P, WIPI2, CCL4L2, TNFRSF13B, IPO7P1, OAS2, DDX43, EHD1, SYVN1, PNPLA7, NCKAP1L, SKP1P1, TLE5, ITGAL, EXOC1, MAB21L1, PDCD1, TCL1A, KCNC3, PHB1P6,
TNFRSF4, ALDOAP2, CHI3L2, RPL17P20, BNIP3P25, SAPCD2P3, SHC1P1, ACTG1P24, MT1F, PPIAP11, F8A3, TPGS1, RPS18P1, SLAMF7, DERL3, KCNK7, INTS15, EIF5AL1, RGS16, EIF5P1, SPDYE3, GPR183, RPSAP23, IGBP1P1, KCNH3,
SP2, ZBTB7A, SNCB, RPLP1P11, EIF4EBP3, PLCL2, TRIM34, TTC21A, NLRP6, ETS1, S1PR4, LCK, RNF5P1, FCHO1, TNP2, TMPRSS15, TRGV9, TBC1D10C, FAM110A, HNRNPMP1, LDB2, NRL, IGHV4-55, WDR90, ATXN2L,
ELL3, FAM167A, IFI44, CTAGE7P, ATP5MC2, SATB1, ESPL1, ZNF837, OR2C1, HNRNPA1P76, REM2, SYCE1, MRPL2P1, RPL7AP60, CEBPE, UNC93B5, HLA-DRA, INHBC, SLC43A2, BTF3P7, ATG16L2, ZNF90, PGAM1P10, SCN3A, GRAP,
TGFB1, APOBEC3G, PAICSP2, POU5F1P5, BCL11A, CXADRP2, LRCH4, HLA-DRB5, FMO1, RPL15P1, AGAP2, RPL23AP65, XCR1, BTN3A1, KRT19P2, UCN, TEX14BP, SNTB1, NPPA, MTND4P9, IZUMO4, CTNNA3, MNDA, S1PR2, BGLAP,
CPLX3, TBC1D1, RPS24P12, RPL37, LSP1, ZPBP2, RFTN1, HCG27, CYBA, ACTG1P17, ADORA2A, HLA-F, CMAHP, PARVG, MYH13, CAP1P2, DNAJC5B, GPR34, MSRA, IGLC2, STRBP, POLR2J, RPL34P33, NKG7, RPL23AP20,
SLC43A3, NPM1P8, SIRPD, HNRNPA1P18, LRRC18, NUCLEOLINP2, MRPS24, ANKRD13D, DNM1P34, CARNS1, CBX3P3, LGALS9, RSL24D1P3, RPL31P3, SCAMP5, SNX29P1, FASLG, DNMT1, ATP6V0E1P1, RPL18A, MTND4LP13, PFN1P4, ANGPTL6, KRT25, HLA-DQB2,
TBC1D27P, TIPE2, PTGER4P2, NLRP7, RPSAP28, OVCH2, FAM169BP, ASTL, CX3CR1, SPDYE5, GRK6P1, TMC8, EPSTI1, RASSF5, PPP2R3B, RAB37, UNC93B4, FARSBP1, GNA13, FAM27B, KIF18B, PTCHD3P2, CD79B, KRT8P4, RALGPS2,
RPS17P2, P2RY8, RGS13, GIT2, TNFRSF6B, RELT, LHX3, RPL31P58, NACA3P, JCHAIN, RPL7P43, ARHGDIB, ENPP7, CLDN15, VHLL, ASPHD2, CNN2P10, LILRA2, SSTR3, IRF4, ATP5MC2P1, FCRL1, TBC1D3C, POU5F1P6, OR7E128P,
GBP4, MTCO1P12, MX1, ZNF860, BEST2, FKBP11, NPY6RP, HOXC4, SRL, PLA2G2D, GABRR2, ORAI2, DES, KCNH4, PRAMEF1, RPL9P29, CYCSP10, RASAL3, LIMD2, SNRPFP4, LMAN1L, RAC1P3, TIMM9P2, TRABD, GAPT,
RPS8P3, CLUHP6, CD86, MYO1F, EEF1DP4, CYP2A6, PKHD1L1, COX6CP10, GYPC, RHBDF2, IFNA21, CD6, PPP1R3F, CCL17, GPR143YP, KIR2DL4, NPM1P25, ZNF763, AHCYP5, GAPDHP22, PKMP1, SH2B2, GRIP1, CLEC2D, AMIGO3,
STMN3, JAKMIP1, CHST4, MBD6, SPDYE16, KCNG2, ADGB, GAPDHP39, NCF4, IFI44L, XYLT1, RRN3P1, TTBK1, ATP1A3, ITPKB, ALG3P1, SNX20, SLC8A1, GPX1P1, EEF1GP3, UCHL1, PRR18, TRGV7, TMEM38A, SNRPA,
PPP1R3E, RPL7L1P12, SARM1, SLC25A6P4, HIGD1AP16, ANP32BP3, MTCO3P2, PPM1E, TMEM161BP1, GAL3ST4, ANKRD7, FCHSD2, KCNA5, VN1R80P, RPL35AP32, RPL7AP38, MADCAM1, CFP, TBC1D28, SEPTIN1, DPEP3, ARHGAP17, THAP12P6, PRDM1, RHBDL3,
KCND1, NREP, RELB, KIAA0040, SKOR1, GIMAP4, PDE4B, CLXN, CHRNA10, FBXO41, LMOD2, SLC17A9, KIF21B, RPL7P50, CATSPERQ, SUMO2P16, PHF21B, ASB16, SLC16A11, TXLNGY, MS4A6E, ERICH4, CTBP2P4, SAMD1, ETV3L,
CYTIP, CDV3P1, ABCB4, STS, LARGE2, FCMR, MSNP1, RBMS2P1, CNR2, MBLAC1, RBMX2P3, FERMT3, PTPN22, MT1H, MTCO2P30, DYNLL1P3, RPL21P44, PRR22, TLR7, PSMB10, OR7E47P, EMB, PALD1, MYB, RRN3P2,
ZMIZ2, RPL28, ACTL8, HMGB3P6, NRN1L, BEST4, BTBD6P1, HVCN1, ITGB2, MMP23B, HMGB3P11, IL3RA, KCNA4, IMP4, RCSD1, BTF3P9, FXNP2, RNF126P1, DCLRE1C, TUBB8P6, RPL3P4, THEM4, VN1R81P, HNRNPA1P68, IRF8,
GNG8, SCT, HRK, POM121C, EDDM3B, ARGFX, LYN, KCNMB4, MTND3P25, CRYAB, SLC1A4, RPS26P21, CD1C, NUCLEOLINP1, COPS5P1, SLX1A, SHISA3, TBC1D3F, IL17C, RAPGEF5, CTU1, LSM3P5, BTN3A3, CD5L, CLIC1P1,
POU2AF1, CLEC17A, KCNK12, DUSP2, FOXI2, OLFML1, DDN, PTBP1P, MBP, BCAS4, MCEMP1, RPL29P23, KLF17P1, KIRREL2, GNGT2, ZNF486, WAS, TUBB8P4, CEACAM21, TFEB, DUX4L9, NFATC4, MILR1, NPIPB11, PHB1P9,
LILRP2, ZFYVE9P1, ALDOAP1, LFNG, IFI16, HTR2A, GAB3, GPR150, CCDC74A, LIPJ, CCNQP1, RPL9P33, FTH1P16, RNASE6, JAK3, KRT8P34, SLAMF6, RHBDF1P1, LCP2, RASSF1, CMPK2, NLRC4, BMP7, ASS1P2, LHB,
MT1XP1, FAM86HP, FCGR2B, CIMAP1B, PAM16, CYCSP1, TNFSF12-TNFSF13, PTP4A3, INSM1, SASH3, PLCXD1, TNFSF9, E2F8, PHYHD1, RBPMS2P1, MFSD6L, E2F4, ADGRG5, RANP3, YY1P1, SELPLG, RELL2, TGIF1P1, BCRP3, GRAMD4P2,
MX2, PSD4, TERT, CHKB-CPT1B, HLA-DPA1, PNMA5, POLD2P1, CCL25, SUCLG2P2, MLN, TMEM91, TUBG1P, WNT6, MRM2, LILRB1, PRELID3BP11, ANTXRLP1, AHCYP7, ADAD2, TUBB8, TLCD3B, PPP1R18, CDRT15L2, CTDNEP1, RASAL1,
PTCD1, FAM209A, CDRT15P1, KYNUP3, RPL13AP5, STAG3, TLR2, APOBR, SELENOO, AIF1, MED28P7, ZCCHC18, TNFRSF1B, ANP32AP1, TMEM238, NRAP, LILRB2, GLULP5, KLK1, CICP22, RPS3AP22, CDH17, IKZF3, E2F2, ACTN3,
UBL5P2, DENND4B, RBPJL, HLA-B, PLAC8, SPIB, DAZL, RPS15AP32, CENPUP2, SGF29, CCR3, SFTA2, LCE5A, OR7E7P, FNBP1, ATP5F1BP1, HAPLN4, PHKG1P2, HMGB3P21, EBF1, OR4A49P, TRIM46, PSMA8, HLA-DQB1, CHIT1,
NARS1P2, TRIM22, FMOD, TAPBP, PTMAP1, BTF3L4P3, BNIP3P40, SIPA1, EBI3, FAM153A, CYSLTR2, PTP4A1P2, RPS12P20, EGR2, HMGN1P12, ABHD16B, HMGN1P15, NPAS1, BCL2A1, AFF2, H2AZP6, GLI4, RPS4Y1, SF3A2, SMIM45,
FHL5, FBXO16, TUBB7P, MRPS17P9, TSEN15P2, GSG1L, CD300C, KMO, GRIN3B, HIP1R, RPS26P3, TICAM2, RAB39B, RIPK3, FAM163B, DPRXP4, HPDL, CLDN14, ARL4AP2, CLECL1, DNAJB1P1, NTNG2, MCOLN2, SIGLEC6, ANO9,
PTPRVP, LRRC75A, GPC2, DNAJC30, RNF175, HIGD1AP10, PTRHD1, OSGEP, MAP4K2, NUCKS1P1, LZTS1, GNAI2, DDX51, PRDX3P2, CILP, PRKAR1AP1, CCDC187, LINC00431, UBE2J1, PLEKHO1, ZAN, SFRP2, VTI1BP3, SRSF9P1, CCL22,
MMP25, RPL7L1P10, CPT1B, UCP2, CXCL9, NAP1L1P2, PCDHGB2, MYH4, TRAT1, RBMXP2, LINGO3, LCN10, NDUFB9P2, CPNE7, CYP46A1, SMARCE1P5, UBE2I, IGHV7-81, RNASEH2B, TMEM145, POPDC2, RRN3P3, CLC, POM121L7P, PTPN2P1,
TRBV5-4, KIR3DL2, SLC12A9, SNU13, ARHGAP9, CCL3L3, TOX, VAV1, TMSB4Y, LCN8, STARD5, IGLV6-57, TBX6, RPL5P29, SOX10, CD24, MYO1H, GARIN1A, LIPE, SLC38A5, TNFSF8, SKAP1, ACSF3, TMIGD2, NADK,
PTPRN2, CRIP1, ZNF276, ATP5F1D, CYTH4, CNIH2, COX6CP16, CLCF1, PIP5K1B, PRDM13, CASQ2, CROCCP4, IGHV5-78, TCEA2, RRP7A, MED25, RPL14P1, EVI2A, BASP1P1, PROCA1, SPDYE10, ADORA3, PIK3R6, RPS23P5, NUTM2G,
MTND4P11, QRSL1, CNGA4, OR2L1P, FFAR1, OCM, TMEM160, ATP6V1G1P7, PARP8, FGR, TCL1B, AOX3P, DNMT3L, RPL21P6, SSBP4, RPS28, C1DP2, RPL7P42, PSAPL1, LSM7, ACP5, PSMB8, GRAMD4, IGLL1, STRADBP1,
PDE4A, PPP1R16B, PCDHGC4, LAPTM5, LRRC10, ADAMTS7P4, CYS1, COL19A1, LAT2, LY86, GYG1P3, GCSAM, TTC7A, HSH2D, IGLV4-60, HCG22, BFSP2, CCDC88B, ENO3, ZNF831, SUMO4, BRD7P5, SIGLEC7, CCDC69, LCP1,
ZDHHC4P1, RASGRP2, THEMIS2, ASPN, ZNF366, ZGLP1, CPNE6, CBLN3, PER2, TP53, ZHX2, POLD2, COQ10BP2, CACNA2D4, STX7, ZFP3, TAPBPL, ASS1P6, GH1, RPL35AP26, HMGB1P35, IGHG1, POM121L1P, ZC3H12D, HCLS1,
COX6CP17, GOLGA2P11, WARS1P1, FTH1P2, APOBEC3H, SOWAHD, NLRC5, CUBNP2, VTI1BP1, XPNPEP2, OR56B1, RPL10P1, SGCA, SLC35E3, BANF1P4, PIK3CG, MT-ND3, PHB1P10, FERP1, CNFN, NRIP2, DPY19L2P2, DDX6P1, SLA, PRDM2,
BATF, MRC1, PATZ1, RSL24D1P11, BLK, HGF, IGLVIVOR22-1, CYP4A11, CEND1, PRM1, SH3TC1, TRBC1, PAG1, THSD7A, RPL12P9, DMRTC1B, AIMP2, EAF2, UBE2NL, ZBP1, SFI1, WARS1, IGHV3-74, CAPN3, CSK,
CDH12P2, ABCA12, FBXO15, SMARCC2, GIMAP2, AIM2, TRIM14, RNF126, STAT6, H3-5, SCLY, SPDYE17, ABCD1, CD80, IFNLR1, HCG4P11, HSPE1P18, MEIG1, WASF1, UBXN11, TREX2, ZNF827, IGLV7-46, LRRC70, PAOX,
MDM4, ADM5, IGHV3-33, CENPM, KRT8P15, CYP2D7, NDUFA3, ASXL3, PLEKHJ1, ANKRD13B, RDH8, NCF1, PKMP2, ARID1B, LTB4R2, ATP6V1G3, FITM1, RPS4XP5, FRY, GPR132, LRRIQ4, ENHO, PRKD2, ZNF730, SERPINA9,
BEND5, RNF144B, APBB1IP, MIF, PTPN18, PCDHGB9P, EVI2B, EIF4EP1, RPS2P32, HNRNPCP10, ARHGAP33, RPL31P52, RPLP1, CHRNA6, GPR15, SPDYE6, TRANK1, CYB561A3, SF1, MEF2B, C1QL3, GPRASP3P1, MYO18A, C4BPAP2, P2RX5,
PPIAP10, SPAG11B, RPL23AP67, OR2L9P, R3HDM2, KCNN4, CIB3, HPS4, ARHGAP31, CCR5, ZNF737, LBH, POSTN, PSMA6P1, PROB1, TMEM176A, SH3GL1P3, DUSP7, PABPC1P4, UNC93B2, RPL23AP81, RPS29P20, TMEM63C, MC4R, HSFY3P,
RPS4XP6, VDAC1P11, MIOX, CFAP73, OGN, ISG20, AANAT, C1DP5, RPL10A, EIF4A1P6, RPLP2, IGHE, STATH, MRPL53P1, FAM186B, ELOA2, P2RY11, OR6L2P, CORO7, TAFA1, STAC3, KREMEN2, NANOGP5, SETDB2, ESPNP,
HLA-DMA, VDAC1P2, CDC42P6, CTCF, KRT8P26, MAST3, RASA4CP, ASNSP6, NELL1, RPL10L, CSNK1A1L, SLC25A45, FAM32BP, IGHG3, ATP13A4, HLA-DRB9, CFL1P6, NOP53, ATE1OSP, CHLSN, IL9RP3, HAPLN1, PHACTR1, SNRPCP6, HBB,
TMEM121B, PIN4P1, DNASE1L2, TNRC18P2, PEBP1P3, ITGA4, WDR45BP1, ESPNL, OR13A1, LIPN, GNMT, SIGLEC9, BNIP3P13, MTATP6P13, KLHL30, PLEK, LTB, COCH, TMPRSS11CP, TRBV29-1, RPS21P4, SYNGAP1, PRKAR1B, RPL9P30, JAZF1,
HCK, CCDC200, GRIFIN, IGKV1OR2-108, ZRSR2P1, GRIK5, RAVER1, LYPD6B, KRT14, SPO11, MYH8, HCST, RPEP3, NTN3, LTA, SAMD7, GVINP1, TLR1, CARMIL3, POLD4, GLYATL1B, SERHL2, EEF1A1P3, MPRIPP1, KDM2B,
FCER2, CCDC106, LIMS2, RUNX3, GAPDHP65, SLX1B, CETP, ZNF107, MEI1, ENAM, SPDYE2, CCR2, STK17B, CHCHD2P11, MESTP3, CDK4P1, NDUFA3P3, CHST2, NPM1P49, MEF2C, SETP10, NDUFA9P1, GOLGA8VP, ZNF141, TRIM43CP,
GPR25, NOL4, CTRL, FMNL3, ATP23, NHLRC4, OAS1, SELL, FAM107B, TRBC2, GGA2, MORF4L1P4, FBRSL1, LIPT2, COX20P2, SPPL2B, DBIL5P2, TGIF2P1, GPR152, EEF1A1P10, SCN4A, BTNL2, HTR3A, PRELID3A, ATOH7,
PLEKHA3P1, MSR1, ZFY, BTLA, SMARCB1, ACSBG2, RGS9, MSTO2P, SNX29P2, CDK2AP2P2, PKMP4, RHOBTB2, ESR2, MTHFD2P5, RASGRP1, NUTF2P6, HRH4, CHAMP1, HMGB3P22, MYOT, ACTA1, IQCN, MIPEPP3, RPL4P3, NACA4P,
CTBP1, FCF1P2, ACTBL2, BNIP3P16, UGT2B28, H2BW2, KRT18P41, NSUN5P1, PPP1R26P1, NECAP1P1, PEBP4, HMGN1P10, ENDOU, IL4I1, ACAP1, SLC25A34, MYADML, AVPR1B, RIMBP2, RASSF2
